Organism: Sus scrofa
Source: Gene Ontology annotations
Aspect: molecular function
Evidence codes: IBA biological aspect of ancestor; IDA direct assay; IEA electronic annotation

Genes annotated directly (3):
- LPIN1 (lipin 1): enables, IEA
- PLPP1: enables, IDA PMID:1334090; IDA PMID:8702556; IEA; IBA
- PLPP6: enables, IEA

Genes annotated directly: enables, IBA (5):
- PLPPR1
- PLPPR2
- PLPPR3
- PLPPR4
- PLPPR5

Genes annotated directly: enables, IEA; IBA (6):
- PLPP2
- PLPP4
- LPIN3 (lipin 3)
- PLPP5
- LPIN2 (lipin 2)
- PLPP3

GO term: phosphatidate phosphatase activity
Catalysis of the reaction: a 1,2-diacylglycerol 3-phosphate + H2O = a 1,2-diacyl-sn-glycerol + phosphate.
Identifier: GO:0008195
Synonyms: phosphatidate phosphohydrolase activity
Parent terms: is a lipid phosphatase activity
